Organism: Homo sapiens
Source: Probes & Drugs

Targets (21):
- HIF1A (hypoxia inducible factor 1 subunit alpha): biochemical pActivity 4.8
- GPR35 (G protein-coupled receptor 35): cellular pActivity 4.66
- CYP1A2 (cytochrome P450 family 1 subfamily A member 2): biochemical pActivity 4.4
- RORC (RAR related orphan receptor C): biochemical pActivity 4.62
- COMT (catechol-O-methyltransferase): inhibitor; biochemical pActivity 7.92
- ALOX12 (arachidonate 12-lipoxygenase, 12S type): biochemical pActivity 4.9
- ALOX15 (arachidonate 15-lipoxygenase): biochemical pActivity 4.9
- KDM4E (lysine demethylase 4E): biochemical pActivity 5.0
- RECQL (RecQ like helicase): biochemical pActivity 5.4
- CYP2C9 (cytochrome P450 family 2 subfamily C member 9): biochemical pActivity 6.1
- FFP: biochemical pActivity 4.0
- TTR (transthyretin): biochemical pActivity 6.13
- MAPT (microtubule associated protein tau): biochemical pActivity 4.88
- MAPK1 (mitogen-activated protein kinase 1): biochemical pActivity 4.4
- MEN1 (menin 1): biochemical pActivity 4.4
- AMPC: biochemical pActivity 5.5
- ALDH1A1 (aldehyde dehydrogenase 1 family member A1): biochemical pActivity 4.65
- KMT2A (lysine methyltransferase 2A): biochemical pActivity 4.35
- HPGD (15-hydroxyprostaglandin dehydrogenase): biochemical pActivity 4.7
- HSD17B10 (hydroxysteroid 17-beta dehydrogenase 10): biochemical pActivity 5.2
- PMP22 (peripheral myelin protein 22): biochemical pActivity 4.07

Compound: OR-486
